DNMT1 (DNA methyltransferase 1)
Homo sapiens, ChEA3, ARCHS4 co-expression library

Content: the 300 genes whose expression follows the factor's most closely across public RNA-seq samples

Co-expressed genes (300):
TUBB8B, NLRP4, WEE2, TUBB8P7, ZNF840P, KPNA7, NLRP13, ACTL8, BCL2L10, GEMIN5, NLRP9, ZAR1L, TUBB7P, BOD1, TUBB8, TUBBP5, TUBB8P10, GDF9, ACCSL, TRIM77, NCAPD2P1, BMP15, PADI6, EBLN1, ZP2,
ZP4, HNRNPA1P8, TPRXL, OOSP2, OOEP, CFAP58, IGHEP1, BTG4, PCP4L1, TRIM77BP, TCL1A, IZUMO1R, TUBB8P9, TUBB8P4, UHRF1, TUBB8P8, PABPN1L, PROSER1, NLRP11, AURKA, MOS, OR8G5, EIF4A3P1, DPPA3, MKRN6P,
SUPT20HL2, KHDC3L, ZP3, FAM13A, H1-8, TENT4A, TACC3, SH2D4A, CHAF1A, DPPA5, DPPA3P2, FAM220A, NLRP5, UNKL, SPDYC, REC114, TUBB8P6, H1-1, DLGAP5, FIGLA, GPR39, SSU72L3, ZAR1, PCNA, PDE8B,
MICAL2, IPO8, SVOPL, TUBB8P11, FAM228A, ADAD1, ABCC6P1, OTX2, MTMR3, OR1N1, TECTA, ZNF215, SAXO1, TICRR, CCNB3, GNA14, PPRC1, HSF2BP, ZC2HC1B, IWS1, KDM1B, TLE6, PAIP1, NCAPH, BMP6,
SKP2, SLC38A8, NAA11, RNF34, ZSWIM3, DCDC2, KCNK9, PTTG1, NSD2, CDK7, SOHLH2, PRR15, INCENP, ALG1L15P, TET3, HPF1, OR51A8P, KIF4A, SLC6A5, SASS6, SKOR1, CHEK1, ZC3H18, USP2, PLEK2,
CCZ1, PKD1L3, GTF2A1L, FUCA1P1, NLRP8, ARMC2, NPM2, TDRD1, HJURP, OR1E2, SPDL1, ASS1P11, OOSP1, TROAP, HCFC1, NLRP2, OR2M3, ZP1, JARID2, CCDC15, RPL23AP68, ARB2BP, GRB7, CDC25A, CUL5,
MCM3, CDCA2, UBE2Q2, DEPDC7, DTL, CCDC27, BUB1B, UNC13C, PNLDC1, ESCO2, PRDM10, GGACT, AURKC, HIC2, ESPL1, POM121, KIFC1, RADIL, IL17B, EIF4E1B, OR4F8P, E2F1, GOLGA2P8, KIF2C, CAD,
ASTL, LMNB2, PCBP1, RBM46, RBMX2, TULP3, ESRP1, PHEX, AKAP1, HENMT1, MSRA, PAXIP1, CLK3P2, GPR37, CCDC25, NANOS1, ZNF155, KMT2B, DMRTB1, SSRP1, SPATA2, TCOF1, CHERP, SLC6A21P, ILF3,
MCM5, LMNB1, POLE, FOXO1B, ATXN2L, EMX1, TNFSF12-TNFSF13, HASPIN, TUBB1P2, TPX2, MYBL2, AMBRA1, TUBA1C, POLD1, NPM3, PARL, RIIAD1, NCAPD2, CCNA2, TCF20, RACGAP1, CNBD1, STAG3, RNF38, FANCI,
OR2T4, RAVER1, PHF8, NUP153, PRRC2A, DDX11, RCC2, TIAM1, NCAPG2, EIF4ENIF1, CDCA8, GNAT2, TRIM28, ZNF598, CCDC6, FOXM1, MYBBP1A, TMEM131L, RRM2, CKAP5, ABTB2, NLRP14, BRPF1, HNRNPL, CDK12,
LIG1, OR8G3, GABRR3, SOX15, CEP85, RBBP7, LIMA1, PLAGL2, MIS18A, SMC1A, MELK, GCN1, CLSPN, CCZ1B, U2AF2, NPC1, MCM4, TUBAL3, HNRNPUL1, TFDP1, OR4F2P, BAZ1B, PKMYT1, SAMD1, CCNP,
KCTD5, CNNM2, DCDC2C, CNOT11, ATAD2, PRPF8, GTSE1, EIF4G1, SHCBP1, PRC1, DDX54, GINS2, ATAD3A, DNAJC9, NCAPD3, EXO1, BRCA2, PPM1G, NUP210, DDX10, IGF2BP3, SH2D4B, PRKDC, KPNB1, MAP2K1
